Organism: Homo sapiens
Source: PanelApp Australia gene panels (green: diagnostic grade; amber: borderline; red: low evidence)

Genes on the panel (18):
- MDH2 (malate dehydrogenase 2): red, (monoallelic; Paraganglioma, MONDO:0000448; Pheochromocytoma, MONDO:0008233) PMID:30008476
- SDHA (succinate dehydrogenase complex flavoprotein subunit A): green, (monoallelic; Paragangliomas 5, MONDO:0013602; Pheochromocytoma, MONDO:0008233)
- EPAS1 (endothelial PAS domain protein 1): red, (monoallelic; Paraganglioma, MONDO:0000448; Pheochromocytoma, MONDO:0008233) PMID:23418310
- MEN1 (menin 1): green, (monoallelic; Paraganglioma, MONDO:0000448; Pheochromocytoma, MONDO:0008233)
- SDHAF2 (succinate dehydrogenase complex assembly factor 2): green, (monoallelic; Paragangliomas 2, MONDO:0011121; Pheochromocytoma, MONDO:0008233)
- DLST (dihydrolipoamide S-succinyltransferase): red, (monoallelic; Paragangliomas 7, MONDO:0032771; Pheochromocytoma, MONDO:0008233)
- PRKAR1A (protein kinase cAMP-dependent type I regulatory subunit alpha): red, (monoallelic; Paraganglioma, MONDO:0000448; Pheochromocytoma, MONDO:0008233)
- SDHB (succinate dehydrogenase complex iron sulfur subunit B): green, (monoallelic; Paragangliomas 4, MONDO:0007273; Pheochromocytoma, MONDO:0008233)
- NF1 (neurofibromin 1): green, (monoallelic; Paraganglioma, MONDO:0000448; Pheochromocytoma, MONDO:0008233)
- TMEM127 (transmembrane protein 127): green, (monoallelic; Paraganglioma, MONDO:0000448; Pheochromocytoma, MONDO:0008233)
- MAX (MYC associated transcriptional regulator X): green, (monoallelic; Multiple endocrine neoplasia, type V, MIM# 621678)
- EGLN1 (egl-9 family hypoxia inducible factor 1): red, (monoallelic; Paraganglioma, MONDO:0000448; Pheochromocytoma, MONDO:0008233)
- VHL (von Hippel-Lindau tumor suppressor): green, (monoallelic; Paraganglioma, MONDO:0000448; Pheochromocytoma, MONDO:0008233)
- SDHD (succinate dehydrogenase complex subunit D): green, (monoallelic; Paragangliomas 1, MONDO:0008192; Pheochromocytoma, MONDO:0008233)
- RET (ret proto-oncogene): green, (monoallelic; Paraganglioma, MONDO:0000448; Pheochromocytoma, MONDO:0008233)
- FH (fumarate hydratase): green, (monoallelic; Paraganglioma, MONDO:0000448; Pheochromocytoma, MONDO:0008233)
- SDHC (succinate dehydrogenase complex subunit C): green, (monoallelic; Paragangliomas 3, MONDO:0011544; Pheochromocytoma, MONDO:0008233)
- SLC25A11 (solute carrier family 25 member 11): red, (monoallelic; Paragangliomas 6, MONDO:0032767; Pheochromocytoma, MONDO:0008233)

Panel: Paraganglioma_phaeochromocytoma
This panel contains genes associated with paraganglioma and phaeochromocytoma. Further information on the testing criteria for paraganglioma and phaeochromocytoma can be found at eviQ: https://www.eviq.org.au/cancer-genetics/adult/genetic-testing-using-cancer-gene-panels/3601-paraganglioma-phaeochromocytoma-panel-testi Only ‘Green’ genes should be tested and analysed for clinical testing, as they have sufficient peer-reviewed published evidence of association with paraganglioma and phaeochromocytoma and are clinically actionable for diagnostic and/or predictive genetic testing. Ensure testing includes copy number variant (CNV) analysis, as CNVs contribute to a clinically significant proportion of pathogenic variants associated with familial risk of cancer. This panel has been compared against the Genomics England PanelApp and aligned with any assessments by ClinGen. This panel has been developed under the guidance of experts in cancer genetics (Dr Helen Mar Fan and Dr Nicola Poplawski).
Parent terms: is a Cancer Predisposition
